Organism: Homo sapiens
Source: Harmonizome dataset DISEASES Text-mining Gene-Disease Association Evidence Scores
Set type: disease
Association: gene-disease associations from automated text-mining of biomedical literature
Measurement: association by text-mining

Genes (12):
SRCIN1, MFF, PRTN3, TRAC, SAG, GLS2, CD4, IL1RN, CD5, CD79A, TNFRSF1B, NCAM1

Set: anterior scleritis
